Heme Biosynthesis(Homo sapiens)
Homo sapiens, Harmonizome dataset WikiPathways Pathways 2014

Link: http://www.wikipathways.org/instance/WP561_r72035
Set type: pathway

Genes (9):
UROD, UROS, PPOX, FECH, ALAS1, CPOX, HMBS, ALAS2, ALAD
